Organism: Mus musculus
Source: MSigDB 2026.2.Mm, Mammalian Phenotype Ontology

Members (5):
Foxn3, Nedd4, Otx2, Hoxa2, Ccp110

Set: MP_ABNORMAL_TEMPORAL_BONE_TYMPANIC_PART_MORPHOLOGY
any structural anomaly of the curved plate of bone that is situated inferiorly to the squamous part and anteriorly to the mastoid part of the temporal bone; it surrounds the external auditory meatus, forming the anterior wall, floor and some of the posterior wall of the bony external acoustic meatus; its lateral border gives the attachment to the cartilaginous part of the external acoustic meatus; its anteroinferior surface forms the posterior boundary of the mandibular fossa
Exact source: MP:0030320
